Organism: Rattus norvegicus
Source: Gene Ontology annotations
Aspect: biological process
Evidence codes: IEA electronic annotation; IMP mutant phenotype; ISO sequence orthology; ISS sequence or structural similarity

Genes annotated directly (6):
- Prss37 (serine protease 37): involved in, ISO
- Cfap69 (cilia and flagella associated protein 69): involved in, ISO
- Prdm9 (PR/SET domain 9): involved in, ISS; ISO
- Ccdc87 (coiled-coil domain containing 87): involved in, ISO
- Park7 (Parkinsonism associated deglycase): involved in, IMP PMID:11780923
- Lhfpl2 (LHFPL tetraspan subfamily member 2): involved in, IEA; ISO

GO term: positive regulation of fertilization
Any process that activates or increases the frequency, rate or extent of fertilization.
Identifier: GO:1905516
Synonyms: positive regulation of syngamy; up regulation of fertilization; up regulation of syngamy; up-regulation of fertilization; up-regulation of syngamy; upregulation of fertilization
Parent terms: is a regulation of fertilization; is a positive regulation of reproductive process
Regulates: positively regulates fertilization
